# decreased fasting circulating glucose level

Organism: Rattus norvegicus
Source: Rat Genome Database, Mammalian Phenotype annotations

reduction in the amount of glucose in the blood at some defined time point after eating compared to controls

Genes whose perturbation gives this phenotype (4):
- Abcc8 (ATP binding cassette subfamily C member 8): PMID:30616503
- Cfb (complement factor B): PMID:28739975
- Gja8 (gap junction protein, alpha 8): PMID:27871290
- Tbc1d1 (TBC1 domain family member 1): PMID:28177704

Identifier: MP:0013278
Synonyms: decreased fasted circulating glucose level; reduced fasted circulating glucose level; reduced fasting circulating glucose level
Parent terms: is a decreased circulating glucose level; is a abnormal fasting circulating glucose level
